# Chronic Prostatitis with Chronic Pelvic Pain Syndrome

Organism: Homo sapiens
Source: DisGeNET, all sources
Class: Disease or Syndrome

Score 0.3 or more (1):
IL10

Score below 0.1, mostly text-mined (7):
IL1B, BDNF, FAAH, IL6, CXCL8, NGF, TRPM8

UMLS: C1723764
